# negative regulation of non-canonical inflammasome complex assembly

Organism: Sus scrofa
Source: Gene Ontology annotations
Aspect: biological process
Evidence codes: IEA electronic annotation; ISS sequence or structural similarity

Any process that stops, prevents or reduces the frequency, rate or extent of non-canonical inflammasome complex assembly.

Genes annotated directly (1):
- OGT (O-linked N-acetylglucosamine (GlcNAc) transferase): involved in, IEA; ISS

Identifier: GO:0160076
Parent terms: is a negative regulation of protein-containing complex assembly; part of negative regulation of inflammasome-mediated signaling pathway
Regulates: negatively regulates non-canonical inflammasome complex assembly
